Set: CENPB
Species: Homo sapiens
Database: Harmonizome dataset Pathway Commons Protein-Protein Interactions
Description: centromere protein B, 80kDa. This gene product is a highly conserved protein that facilitates centromere formation. It is a DNA-binding protein that is derived from transposases of the pogo DNA transposon family. It contains a helix-loop-helix DNA binding motif at the N-terminus, and a dimerization domain at the C-terminus. The DNA binding domain recognizes and binds a 17-bp sequence (CENP-B box) in the centromeric alpha satellite DNA. This protein is proposed to play an important role in the assembly of specific centromere structures in interphase nuclei and on mitotic chromosomes. It is also considered a major centromere autoantigen recognized by sera from patients with anti-centromere antibodies. [provided by RefSeq, Jul 2008] (NCBI Entrez Gene Database, 1059)
Link: http://www.ncbi.nlm.nih.gov/gene/1059
Set type: interacting protein
Association: protein-protein associations from low-throughput or high-throughput protein-protein interaction data
Measurement: association by data aggregation

Genes (43):
PARP1, TAF1C, CSNK2A1, APP, RPS6KA6, POLR1B, GADD45A, ANXA7, CSNK2B, POLR1E, TBP, PIN1, RNF2, GFI1B, FBXO25, GSK3B, POLR1C, PARP2, UBC, RRN3, CENPA, POLR1A, PPAN, IPO5, TAC1,
CDKN1A, POLR1F, TAF1A, HAND2, NR3C1, NDC80, NR4A1, TAF1D, SMN2, OPTN, NUF2, SUMO2, ETS1, TAF1B, CSNK2A2, PSME3, TK1, RRP15
